FOXJ2-19796622
Mus musculus, Enrichr library ESCAPE

Study: PMID:19796622
Set type: gene sets from embryonic stem cell studies: binding targets, perturbation responses, interactions and screen hits
Resource: http://www.maayanlab.net/ESCAPE/

Up-regulated or higher (257):
AY761184, Cd46, Or11g1, 1700031C06Rik, Ackr5, Slc18a2, Rapgef4, Krtap3-2, Obsl1, Alppl2, Fbxw16, Vmn1r212, Ssmem1, Cyp26b1, Pcdh12, Mpp4, Pdzd7, Gbp2b, Gm5142, Hoxc11, Or51i2, Slc60a1, Obox6, Gbp5, Tnp1,
Or12k8, Klk1b4, Krt23, Pramel6, Pcdha8, Kcnh5, Rasgrf2, Myocd, Gm10109, Tgfb2, 2300002M23Rik, 5031425E22Rik, Or2m12, Efhb, Dkk1, Wnt3a, Sgpp2, Ces1g, Ankrd22, A130078K24Rik, Htr1d, Ank1, Sprn, Synpo2l, Acoxl,
Btnl1, Sh3rf2, Cxcl10, Rhox9, Il1rl2, Kctd12b, Npy4r, Casr, Plekhg1, Trim52, Klrb1c, B230344G16Rik, Gm1322, Ankrd66, Semp2l1, Lypd6b, Grid2, Rnase12, Slc28a2, 1700060C20Rik, 2310065F04Rik, Cnga3, Or5ae1, Cidec, Lrrtm2,
Hyal3, Krt18, Or10ak11, Grin1, Frmd4a, Jazf1, Eci3, Il2rb, Smyd1, Dclk1, Mrtfa, Dok5, Col5a2, Gm16489, Tlx3, Ctla2b, 2610027K06Rik, St3gal6, Cfap206, Esm1, Scn5a, Ighv10-3, Krt8, Trim67, Nkx2-4,
Srst, Bhmt, RP23-382C19.4, Slc41a2, Klhdc1, Pou4f2, Tagln2, LOC432488, Pdc, Trim43b, Pdzd2, Tppp3, Scel, Mnx1, Slc6a7, Colgalt2, Pramel48, Oog2, Txlnb, Gpat3, C81452, Zfp59, Pax2, Zfp334, Tbx18,
Atxn1, Mptx1, Smim24, E330016L19Rik, Erich3, Ccl17, Kcnmb2, Nxph1, B230119M05Rik, 2310058D17Rik, Nalf1, Nlrp10, Rhox6, Loxl4, Nr1h4, S100g, BC006965, Serpina11, 1600010M07Rik, Cyp2c29, Slc15a2, Stk33, Csrp3, Acta1, Acta2,
Xlr5a, Slc6a4, Prss46, Trim61, Pla2g4e, Gm7244, Or5p69, Ube2dnl1, 4930444P10Rik, Ighv6-7, Tssk1, A430108G06Rik, Naalad2, Gatd3a, Ntng2, Gzmn, Rpe65, Tktl2, Nipal1, Tdpoz4, Gast, Phkg1, 6430553K19Rik, Or1e1f, Vmn1r74,
Creg2, RP23-336F11.32, Or5b117, Cldn10, Alox12e, Palmd, Lman1l, Ogn, Gm807, Vgll1, Chp2, Lrrk1, Abcc12, Dlx1as, Havcr1, Cdan1, Smim45, Or2ag2b, Reg1, Adgrg4, Ptpn20, Or10ab4, Tspan2os, D630044L22Rik, Rtn4rl2,
Ppp1r1b, Dyrk4, A730041O05Rik, Foxl2, Plet1, Tns4, Zc3hav1, BC049265, Or8g4, C78692, Mettl24, Ptx3, Cabyr, Tgm6, Ccl20, Fcrlb, Sh3pxd2a, Clxn, Prkcg, Or10d1, Bhlha15, ABP1, Rasgef1a, HPVC-PS, Pou6f1,
Il31, Vax2os, Ssxb1, Xlr5c, Gm14137, Nppb, Gbp3, Stxbp5l, Ly6g6e, Slc39a12, Mgat4c, Siglech, Them5, Alyreffm2, Vpreb1b, 4732465J04Rik, Or52h2, Nxpe3, Gm2093, Gm13344, Abcb11, Ube2u, Cryaa, Rusc2, 4833419E13Rik,
Ltc4s, Upk3b, Slc44a1, Pramel7, Dlg2, Erich2, Cfap43

Down-regulated or lower (177):
1700101C01Rik, 1700109G15Rik, 1700109H08Rik, 1700112J05Rik, 4930426I24Rik, 4930465M20Rik, 4930504C09Rik, 4930578N18Rik, 4930590L20Rik, 4931432E15Rik, 4933421I07Rik, 4933421O10Rik, 5031410I06Rik, 5033426E14Rik, 6030407O03Rik, 6430503K07Rik, 9430047G12Rik, A030001D20Rik, A630001O12Rik, A630010A05Rik, A730006G06Rik, A830008E24Rik, Aadacl2, Aadat, Adamts18,
Adamts5, AF529169, Akap14, Apba3, Apol7b, Arhgap33os, Arpp21, Atp1a4, AU018797, Avpr1a, B230323A14Rik, B230325K18Rik, Baat, Bmp10, C230024C17Rik, C330026H20Rik, C79119, Cacna1c, Calml3, Cbln2, Ccdc38, Cd200l1, Cd8b1, Ciita, Clic5,
Cpa1, Cpne6, Cstdc1, Ctsm, Cyp2f2, Cyp3a11, Cyp3a41b, D030051J21Rik, Defa5, Defb13, Dlx5, Dmrt3, Dsg1a, E330034G19Rik, EG668730, Elf4, Faim2, Fbxl21, Fga, Fgf14, Fgg, Fibin, Figla, Flrt1, Gdnf,
Gm10283, GM1354, Gm4890, Gm5105, GM667, Gm6754, Gm839, GM9338, Gprasp3, Grid1, Grid2ip, Gsdma2, Gsx2, Igkv3-10, Igkv4-57-1, Ikzf2, Il18, Il20ra, Il7r, Irf2, Irs4, Itgam, Jrkl, Kcne2, Klhl24,
Klk12, Klra20, Krtap19-3, Lce1g, Lce1i, Lmx1a, LOC100040223, LOC433944, Lrrc18, Lrrc63, Macrod2, Maf, Magea9, Map2, Mdfic2, Mgat5b, Mogat1, Nap1l5, Nbeal1, Nutf2, Oog4, Oprk1, Or14c43, Or1n1, Or2t49,
Or52a20, Or5an1c, Or5m5, Or6d12, Or8g34, Pgk2, Pgr15l, Phospho1, Plaat1, Pnlip, Prr33, Prss47, Rad51ap2, Rap1gapos, Dsc1, Rsph10b, Rtkn, Scgb1c1, Scn9a, Sema3a, Serpina5, Sgcz, Sh2d3c, Slc16a7, Slc22a4,
Slc6a1, Slf1, Slfn10, Smc2os, Smim30, Smim33, Snord15a, Spaca3, Spink5, Sun5, Syndig1, Tcp10a, Themis, Timd2, Tlr5, Trpc6, Trpm1, Tsga8, Txn1, Vmn1r227, Vtcn1, Vwa7, Vwde, Wfdc17, Zc3h6,
Zfand4, Zmiz1os1
